# negative regulation of peptide hormone secretion

Organism: Mus musculus
Source: miEAA, miRPathDB GO Biological process mature

microRNAs (5):
mmu-miR-151-3p mmu-miR-1a-3p mmu-miR-206-3p mmu-miR-378b mmu-miR-463-3p
